BATF3 (basic leucine zipper ATF-like transcription factor 3)
Homo sapiens, ChIP-Atlas target genes

Method: ChIP-seq peaks within 1 kb of the transcription start site, averaged over public experiments; at most 1,000 genes are listed

Genes ranked by mean peak score (1000):
APTX, NUDT18, HAUS5, VPS37B, HECA, WHR1, DXO, GZF1, RPA3, YJU2B, LOXL3, DOK1, ZC3H4, AP2B1, EIF1, RPS29, RNF44, SLC7A11, PDAP1, BUD31, ARG2, HES4, MRPS15, PGAP2, ATP9B,
SBNO1, ASXL1, TRIP6, CNR1, SULT2B1, UBE2H, CHAC1, EIF4E, GNAI1, RPL24, TRMO, JMY, CYP4F11, CASQ2, GARIN5A, EMC10, IQCF1, PAK1, GSG1, AGTPBP1, RASD2, MAGOHB, LSM14A, TBC1D25, ESYT2,
UBE2I, PLEKHH3, GOT1, AHCYL1, CYCS, NFX1, NSUN4, TIPRL, TEAD1, KICS2, RPP30, ZNF593, C1orf232, RAD23A, BRAF, ITGB1, MTRNR2L2, CSMD3, THBS4, MTX3, RFFL, CTH, KLRD1, RHOQ, ATP6V1E2,
CCR5, LRRFIP2, PARD6A, ACD, CYP4F8, STK40, PLGRKT, USP36, XBP1, RNPS1, RFX1, AIM2, ATF3, MAFF, PDCD1LG2, SCLT1, C4orf33, SARS1, CNDP2, HERPUD1, IARS1, CLN5, RPP14, HTD2, MTRNR2L8,
ZBED3, KLHL12, LRRC43, AMT, RAB5IF, PARP2, UBALD2, PYCR1, P4HB, DDX10, SPAG4, MAP3K7CL, NOC4L, H4C5, DDX51, DUSP1, TPX2, CNTROB, DDIT3, COQ7, SPATC1L, SAV1, ACAD9, CDKAL1, CLPB,
MYL6, SIAH1, BRD2, KRTAP2-4, USP9X, RSL24D1, H4C8, JOSD1, TIMM44, PYCR3, TBL1X, SHMT2, WWTR1, DCT, OPA3, C1orf54, HPS5, GTF2H1, KNL1, ACTR1B, KLC1, CCDC9, LNPEP, GLYCTK, WASHC5,
NSMCE2, CTXN3, CCL3, ESR1, RPL9, LIAS, ETFDH, C4orf46, SPRED2, SLC9A9, ATG5, H2AC16, DLC1, SLC7A5, LYRM1, DCUN1D3, BCAT1, IL31RA, SNX9, RAB11B, YARS1, S100PBP, CLCN3, TSKU, CD59,
SDCBP2, SLC16A14, TRNT1, BLTP3B, CUEDC1, CHMP3, PTPN2, KRTAP21-3, CPD, RP9, AOPEP, COLQ, YTHDC2, ZFP69B, PSMB5, TRPC4AP, NSMCE3, SLFN12L, DCAF8, ID1, UBAP1, YME1L1, TSPAN31, ABT1, UBR4,
HOMER1, NEIL3, TM9SF4, THADA, HSD17B7, PTPN23, LZTFL1, PLEKHA1, HOXB9, MRPL55, ARSB, STX12, ABCA13, CCR7, POP5, ATP6V0C, NF1, CCNI, SLC14A2, AKR1B15, ATG7, TRABD2A, DHDDS, UBQLN1, GPR153,
ANK2, DNAJC27, B3GAT3, CDC5L, SECISBP2, MUC13, RBM42, MITF, TMEM156, TP53BP2, C1orf74, PLEKHG2, MTURN, SRGN, NCOA7, JOSD2, ATP2C1, VLDLR, SMIM30, MBNL2, IL16, LMBRD1, ZNFX1, PMCH, ADNP2,
LRTM1, ZNF335, TMEM267, SLC67A1, MTHFD1L, OSBP, ING4, DHRS4L2, DHRS4, MGAT5, ZNF687, ODAPH, MVK, NSRP1, EIF2S3, UBB, DCUN1D5, SLPI, PCBP3, KCTD20, TRMT112, ARL14EPL, NUP42, MRPL1, BCL6,
PRPF3, GPN1, CCDC121, COQ5, EMP1, CFHR4, RBPJ, PDE4A, FOSB, ABCD2, TTC1, KIAA1217, KLHL15, KSR1, MSRB1, PLD3, C19orf47, FRA10AC1, SLC1A4, CMSS1, ALS2, MAP3K13, RUNX1, MYO16, STXBP3,
LCE3A, CAMK2D, CCDC192, SLC7A1, BCAS2, TRMT5, SLC38A6, POLI, COX18, ZNF562, PRC1, BRCA1, UBE4A, ZBTB37, HRH1, CTNNAL1, SLC35F5, ZPBP2, NCF2, FBXO34, ZNF76, GZMB, NECAP1, MRPS30, ESYT1,
GORASP2, PRR16, PAAF1, NINJ2, TRIB3, ITPRIP, LTN1, CST7, MRPL4, RPAP3, DENND1B, FRAT1, FAM107B, TRIM2, WDR25, WARS1, RIN1, HIVEP1, DDX60L, H3C15, H3C14, SLC4A4, TPT1, SLC41A3, ARHGAP6,
SAMSN1, MMACHC, CCDC163, BZW2, EPS15, ARF4, CUL1, WDR82, ZBTB38, SLC33A1, ANXA4, CEP15, IL7R, TSTD2, NCBP1, TBC1D1, AMZ2, PRDM10, IFI16, SERPINB8, UMPS, GPSM3, SNX5, MGME1, TMEM259,
SLC39A13, PNP, SRPRB, BIRC2, GREM2, ATM, LARS1, AAK1, RAPGEF1, ARSG, PMFBP1, RAN, FREM1, CBX4, HSD17B8, CCDC124, SMAP1, GPR18, MEF2C, ZNF839, PRPF38A, ORC1, TMCC1, VIT, LOC101928841,
ZNG1E, ZFAND3, CSNK1G2, PRNP, IL21R, KIFAP3, KRTAP19-3, PGK1, FAM110A, USP3, UBC, KCNN4, PSTK, PINX1, ZNG1C, RP1, UBN1, GLYR1, ARID3B, CAPN2, DAB2IP, SLC9B1, H4C2, TRUB1, ELP1,
ABITRAM, CALCOCO2, IFT57, NAT1, PRDX1, CASP1, MAK, NDST2, XRN2, COX8A, RAB5A, EFHB, MAPK1IP1L, HSPA9, FUBP1, DNAJB4, STAT6, MXD1, AQP3, TXLNB, TARS1, FNIP1, UFSP2, OGDH, H2AZ1,
TNFSF14, ARHGAP15, JMJD1C, ETF1, S1PR1, RNF34, OSM, KCNMA1, ZZEF1, SLC25A19, CYB5D2, RPL13A, MYL5, ATP5ME, DLG2, TNFAIP1, IFT20, EIF2S2, HSBP1L1, TXNDC12, BTF3L4, ZNHIT2, MICALL1, CDC50A, TREML2,
YTHDF3, MINAR2, TENT4B, H4C6, ISG20, ZNF543, TFF1, RPS27, LRIF1, LRRC8A, KYAT1, DSN1, C22orf31, MCTP1, CDADC1, KCNK1, BEST1, EPB41, ZNF75A, TIGD7, CHD2, HHLA2, HACL2, CASP10, COX7A2,
CCR1, CALCR, TOMM40, PSMD3, CYP19A1, GSDMC, CREM, CHMP4C, ZGRF1, LARP7, EID1, BDP1, SREBF2, STX11, ABHD16A, MAP1LC3B2, GHITM, PISD, SPOCK3, IBA57, SLFN12, ZNG1F, RIT1, MTHFSD, MARS1,
ARHGAP9, MAST4, MIDEAS, NCEH1, RCAN2, SSBP1, SARAF, SLC25A37, HLA-G, ASAP1, SCYL2, DEPDC4, ZSCAN5A, EXOSC9, APOLD1, PPM1A, ZNF77, ATP5MC2, SMYD3, TP63, ZNF561, TFPI, ULBP1, CASP9, CUL3,
SLC38A1, NIBAN2, ZNF165, PHF8, GPR3, ARHGAP32, EIF3H, DHX36, CDC14B, PPIG, JARID2, CLDND1, FAM177A1, CMTR1, LYST, GPR171, SCAF1, OCIAD1, SRPK2, APOL6, SLC1A5, RGS6, TRAF4, CNTN1, MAPRE2,
LPAR2, ZNF438, TMEM198, MARCHF4, CHPF, ARIH1, AHCYL2, ABL2, TMED8, CYP2R1, KATNIP, GTF3C1, EFCAB14, TMEM154, DNTTIP2, GPHRA, CLINT1, VCP, C6orf89, ETV3L, PUS10, PEX13, SPOP, NOLC1, SLC25A36,
ASXL2, PRRC2A, NARS1, EMP3, CLTC, OR10A6, P2RY8, CNOT12, SPIN1, TAF10, NISCH, C1orf141, PPP2R5B, CENPBD1P, NFE2L2, CENPN, ZBTB11, SPATA24, LRRCC1, SOCS7, TEX22, PEAK1, HMG20A, DCTN6, SPATA2,
HLCS, IL23R, TTC16, PTRH1, IL12RB1, ZFYVE27, XPOT, SNX16, ELOVL5, RORA, HMOX2, SGTA, RNF166, PPP2R2D, CTU2, LRRC57, HAUS2, RGS18, HNRNPH1, FAM76B, CEP57, SEC23B, CCDC169-SOHLH2, CCDC169, TRAP1,
TBC1D32, RPS6KA1, SCYL3, TULP4, ARL8A, TSC22D2, COQ10B, ATP5MC1, SLC22A23, RBP5, ISL2, CLSTN3, CDC42BPA, IQCH, AAGAB, LMNA, ABCG1, ZBTB20, YWHAH, TTC4, TET2, SKIL, OSTF1, MTO1, PIK3R6,
HMGB1, ZNF547, TRAPPC2B, LDAH, SNX25, JCAD, UGT2A3, EEF1A1, SLC30A9, ERI1, GPT2, EPC2, NFKBIA, IBTK, ELP5, CTDNEP1, IFI35, RNF139, NIPA2, RAD23B, ANAPC10, ABCE1, RAB30, KRT8, ARIH2,
PPP2CA, GPHRB, SMARCC1, ZBTB21, MRPS24, ZNF460, PUM3, PPP1R15B, PRDX5, GPR55, CNOT6, CRTAM, SMDT1, HSDL2, MAPKAPK5, DMBX1, TRIM69, KMO, METTL1, EEF1AKMT3, MRM3, GLOD4, RHEX, NCF4, KRTAP1-5,
PGAP1, HSPA13, MCC, UBQLN2, RDH11, DDX21, PRF1, GPAM, CD226, XPNPEP3, ST13, TNFRSF10B, UBE2J1, MAP2K3, VPS4B, TCF4, NME1-NME2, NME1, POLR1H, CSRNP1, ANKRD2, SUN1, GALNT11, CFAP95, TRIB1,
OGFRL1, NDUFS4, PSMG3, POC5, SEPTIN2, HDLBP, TRAF3IP3, CSTA, PHC3, RPL34, CLIC4, ATL3, TMEM229B, ANKRD53, AHI1, WFDC3, SEPTIN9, DNTTIP1, ADAMTSL1, PRR3, GREB1, CDKL3, BRWD1, HIC2, ALG13,
PPCDC, METTL15, KIF18A, SOCS2, SEC14L1, PPP1R12B, LOC107986453, GPR137, GTPBP3, CARD9, ANO8, TTC28, GPR87, LIN52, DUSP8, DENND4B, LEUTX, TSEN15, DGKB, BTG1, RBKS, BABAM2, SLC26A4, RAB7A, GBE1,
POT1, CLTB, RFX5, TLR1, LUC7L2, TCAF2, IMPDH2, ABCA3, PPP2R2A, CLASP2, OXSR1, VIM, BRD1, PURB, STMP1, MAP1LC3A, GGA1, MEOX1, VPS45, PPP1R15A, TRAF1, AIG1, CD55, STARD3NL, FMC1-LUC7L2,
TCAIM, CDC42, TXNL1, ARNT, NRBF2, CTBS, SKA1, NPHS2, IQGAP2, ASNS, SMIM14, PSMD12, RPLP2, BSDC1, SLC1A3, CCNB1IP1, NBEAL1, SLC25A15, PSAP, HK1, GPBP1, SMARCA2, SMG6, PCCB, GTPBP2,
POLB, TMOD4, OSGIN2, SUCLG2, LRP10, HDHD5, HIBCH, HIPK1, ZNF184, ZDHHC7, DDX42, CCDC47, TUBB2A, RIPOR2, SNX21, CDIP1, TFCP2, STAU1, DDX27, SLC3A2, NADK, NSMF, OR4A47, HLX, OXNAD1,
DPH3, INO80B, DHX40, BCAS1, CD2BP2, SPX, PSMD9, HPD, TMTC4, SEC24A, CD86, OR2A42, ARHGAP24, PTK2, STX18, WDR59, UBE2D3, LOC390877, GTF2F1, SIVA1, UTRN, NUDT9, IL26, FHL5, CHCHD2,
SLC25A45, P4HTM, ATXN1L, NEU1, ZNF555, GPN3, FAM216A, AGT, INPP5B, TES, FMC1, TMED5, CCDC18, GUK1, OPA1, FBXO9, PDE7A, TNFSF13B, PTPRC, SH3D19, DPP10, GBA1, GABARAPL1, ERLIN2, TLCD4,
STYK1, BUD13, RAB27B, URB1, RBM18, MRRF, PROB1, TRA2B, NBN, SESN2, CD96, TTK, SLC25A33, CREB5, TCF3, ZNF609, MYC, C9orf72, CDV3, ZFYVE1, SMC5, S100A2, CASK, ZFAND2B, FAM174A,
CHN2, SAMD3, MED30, CTRC, AGPAT4, SHISA5, UBE2B, LRIG3, USP11, SLC41A2, RALB, EXOC6, ADAT1, COLGALT2, LYSMD2, TANK, BLMH, TM2D2, DAAM1, ADAM9, PNPLA8, CENPE, BACH1, PEF1, SUB1,
ZFPL1, CDCA5, TSPAN13, RAB37, CCNL1, PDXK, LGALS8, HILPDA, OR52A1, PPDPFL, HSCB, CHEK2, PPIL2, E4F1, CD101, RPS19, SND1, IRF2BPL, BLOC1S5, CXXC5, AFF1, TXK, RPRD1A, POU2AF3, TMEM63B
